hsa-miR-3132
Homo sapiens, Harmonizome dataset TargetScan Predicted Conserved microRNA Targets

Link: http://www.targetscan.org/cgi-bin/targetscan/vert_70/targetscan.cgi?mirg=hsa-miR-3132
Set type: microRNA
Association: target gene-microRNA associations predicted using conserved miRNA seed sequences
Measurement: association by computational motif search

Genes (67):
CAP1 BLID CBX5 ICAM5 GPD1 KRT79 OST4 SGK3 C8orf44-SGK3 TMEM132E MTUS2 PDGFD UBE2G1 PEA15 PAX6 KCNIP2 ELMO1 LIN52 CSNK2A1 HOXC9 MCM9 TSPAN14 HLA-DOA ANKRD29 SCARB2
SNX19 SNRNP27 ZC3H13 HBEGF PHC3 PHF20 FIGNL2 LUC7L3 OPCML GPR173 SOX6 EFNA2 GNAT1 LMO4 MCF2L2 LRP3 DEDD RAD9B FSCN3 KITLG ADIPOQ TMEM86A DCDC1 ADAMTSL1 SLC23A2
TPM4 BACE1 NFIA LRP8 TPD52 KCNC1 DYRK1B MOB1B MMS22L CELF2 KMT2D MYO10 GPR180 CSRNP3 UNC5C LDLRAD4 RANBP10
